# NAAA

Organism: Homo sapiens
Source: miEAA, NPInter mature

microRNAs (5):
- hsa-miR-185-3p
- hsa-miR-200b-5p
- hsa-miR-200c-3p
- hsa-miR-490-3p
- hsa-miR-7-2-3p
